positive regulation of pattern recognition receptor signaling pathway
Mus musculus, Gene Ontology annotations

Any process that decreases the rate, frequency or extent of a pattern recognition receptor signaling pathway.

Identifier: GO:0062208
Parent terms: is a positive regulation of signal transduction; is a positive regulation of innate immune response; is a regulation of pattern recognition receptor signaling pathway
Regulates: positively regulates pattern recognition receptor signaling pathway
Child terms with annotated genes: positive regulation of toll-like receptor signaling pathway (8); positive regulation of toll-like receptor 2 signaling pathway (7); positive regulation of toll-like receptor 3 signaling pathway (6); positive regulation of toll-like receptor 4 signaling pathway (16); positive regulation of toll-like receptor 7 signaling pathway (6); positive regulation of toll-like receptor 8 signaling pathway (3); positive regulation of toll-like receptor 9 signaling pathway (15); positive regulation of toll-like receptor 13 signaling pathway (1); positive regulation of nucleotide-binding domain, leucine rich repeat containing receptor signaling pathway (8); positive regulation of inflammasome-mediated signaling pathway (41); positive regulation of cGAS/STING signaling pathway (17); positive regulation of MDA-5 signaling pathway (4); positive regulation of RIG-I signaling pathway (13)
Aspect: biological process
Evidence codes: IBA biological aspect of ancestor; IEA electronic annotation; IMP mutant phenotype; ISO sequence orthology

Genes annotated directly (1):
- Zdhhc5 (zinc finger, DHHC domain containing 5): involved in, IMP PMID:31649195; IBA; IEA; ISO

Further genes annotated to more specific terms (109):
Abhd17a Adcy7 Akt1 Ankrd17 Atat1 Brcc3 Brcc3dc Btk Casp1 Casp4 Casr Ccdc134 Cd14 Cd300ld3 Cd36 Csnk1a1 Cyba Ddx3x Ddx60 Dhx33 Dhx35 Dhx58 Egfr F2rl1 Gbp2
Gbp5 Gdi1 Gnas Hdac6 Herc6 Hmgb1 Hsp90b1 Hspa1a Hspa1b Ifi35 Kat2a Kcnk6 Lats1 Lats2 Lbp Lrch4 Ltf Lyn Map3k7 Mapk8 Marchf5 Mark4 Mavs Mfhas1 Msr1
Mul1 Myd88 Myo1f Nagk Nek7 Nek9 Ninj1 Nlrp3 Nr1h3 Oasl1 Or6a2 P2rx7 Peli1 Peli3 Pik3ap1 Pikfyve Pja2 Plcg2 Ppp2ca Prkd1 Ptpn22 Pum1 Pum2 Rnf115 Rnf39
Rsad2 Rtn4 Slc15a3 Slc15a4 Slc19a1 Slc46a2 Sting1 Stmp1 Syk Tab1 Tasl Ticam2 Tirap Tlr1 Tlr4 Tlr6 Tlr9 Treml4 Trim10 Trim15 Trim3 Trim65 Trim69 Usp15 Usp17le
Usp50 Wdfy1 Ywhae Zc3hav1 Zcchc3 Zdhhc1 Zdhhc3 Zdhhc9 Znrf1
